Transcription factor: EBF2 (EBF transcription factor 2)
Species: Homo sapiens
Database: ChEA3, GTEx co-expression library
Content: the 300 genes whose expression follows the factor's most closely across GTEx samples

Co-expressed genes (300):
MEOX2, EBF3, VIT, PDGFRL, PEAR1, ABCA9, LHFPL6, ABCA8, ABCA10, AFAP1L1, RBMS3, MFAP5, GSN, ADCY3, NGFR, EBF1, PLSCR4, CD34, PHLDB1, PODN, AHR, THSD7A, ITGA6, MMRN2, SPRY2,
PRICKLE1, UTRN, EPB41L2, PMP22, ABCA6, CYGB, PLEKHA4, FIGN, GAS2L3, LINC00924, SH3D19, ARHGAP42, AHNAK, DIPK2B, IGFBP6, PLXND1, UACA, ARHGEF10, CFD, PLAC9, CASKIN2, TNS2, GLI1, SOX17, EGFL8,
ADGRL4, MYCT1, KCTD12, APOD, AVPR2, FADS3, ANGPTL7, ARHGAP31, REM1, NRP1, FOXD3-AS1, GJA4, LINC01140, LINC01028, USP53, TGFBR2, FOXD3, MEOX1, LINC02202, CAVIN1, RAMP2-AS1, PHLDA3, NR2F2, HSPG2, SCARA5,
LMO7DN, NEK1, GNG11, ARHGAP29, LGI4, CLEC14A, MXRA8, CAV2, STARD13, CDH19, TIE1, LRRC8C, PRX, FGD5, BMP8B, SLFN11, ARHGEF15, CLEC3B, TSPAN4, CLDN19, APBB2, ACKR3, FRMD3, ADCY4, DCLK3,
RAMP2, MOCS1, EPS8, FAM241A, SLC66A3, WNT11, PTGFR, SMCO3, CHRDL1, PALMD, AMOTL2, COL5A3, A4GALT, KANK4, CYTH3, HSPA12A, FBLN2, OR6B2, NCMAP, STEAP4, WNT6, IGF2, ANGPTL2, TNXB, LINC02237,
LPL, HIPK3, GARRE1, CD36, CYYR1, EGFLAM, RHBDF1, SERPINF1, DRP2, FBXL3, RHOJ, CDH5, INF2, SRPX, LMO7DN-IT1, KLF9, LCTL, TIMP3, SHOX2, CNTF, SPAAR, NR1H3, BIRC7, NEURL1B, SYNE3,
CBLB, ECSCR, FMNL3, HID1-AS1, CYBRD1, SWAP70, DLC1, VIM, LAMA2, FER, FAM124B, EHBP1, COL15A1, PDGFRB, MIA, PAPLN, CD300LG, COPZ2, ABLIM3, SLC66A1LP, PARD3B, FGF7, DHH, SORCS1, RAB3IL1,
LAMC1-AS1, IL17B, NR2F2-AS1, EMCN, GPC3, FAM180B, LAMA4, PROS1, GGT5, FBXL7, PTPDC1, PTPN12, SBSPON, ZNF366, COL6A4P1, APOL3, SRPX2, SPTBN1, PTPRS, MYO1C, SPARC, COL28A1, SOX13, APOLD1, DCUN1D3,
EMILIN3, RASAL2, ADGRD1, MPZ, HTR1F, SPRY1, ITGA7, OR6B3, SPRED2, C1S, SEMA3G, VWF, CYP2U1, CALHM2, NR3C1, USHBP1, PPARG, AQP7, LINC02529, HSPA12B, ARHGAP19, FSTL1, NES, ITGB1BP1, FZD4,
ECM2, GFRA3, FAM162B, SFRP5, DCN, SHE, LETR1, LRRN4CL, THBS4, TCF7L1, TACC1, FKBP9, PRXL2C, ADAMTS15, SLC12A4, ACKR2, SERPING1, SPTBN5, SEMA4C, FAM110D, SAMHD1, MDFIC, ZBTB8A, DLL4, TIMP4,
KLF7, NID2, EHD2, GSC, PROCR, CAV1, PRRX1, SOX18, CHL1-AS1, SHC4, LIMA1, KIF19, PTPRM, TJP1, TET1, CYP1B1, KDR, CXCL12, SESTD1, PDGFB, FLRT2, HOXB-AS1, OLFML2B, LATS2, SEMA3B,
ITGB8, TSPAN15, LINC00028, KCTD9, FOXO1, LIFR, EGR2, DSE, TMPRSS5, MATN2, NFIB, OLFML1, ZDHHC8, SCN7A, NEDD9, FOXD2, DENND6A, TLDC2, ABI3BP, BTNL9, LAMC1, LTBP4, LAMB1, FIBIN, NOTCH4
